Organism: Homo sapiens
Source: DIANA-TarBase v9

Targets supported by PAR-CLIP (126):
ACTB, ADGRL2, AKAP9, AR, ATRX, ATXN1L, AZIN1, BCLAF1, BLCAP, BRMS1L, C1QBP, CAPRIN2, CASP8AP2, CBY1, CCNB1, CCNE1, CCNG2, CCSER2, CEMIP2, CFL2, CNIH1, CNOT6, COG5, CTNNAL1, DAZAP2,
DCUN1D3, DNAH1, ELAVL1, ETS2, EYA3, FAM13A, FAT4, FBXL4, FHIP2A, FIGN, GABRB3, GAN, GDE1, GNAI1, HMX3, HNRNPA0, IGF2BP1, IKZF2, ITGB5, JADE1, JPH1, KCNG3, KCTD10, KPNA2, LAPTM4A,
LARS1, LEFTY1, LSS, MAPK1IP1L, MAPK6, MARCKS, METTL21A, MLXIP, MT-ND5, MTPAP, N4BP2, NAP1L1, NCOA3, NEU3, NFRKB, OGA, PANK3, PARD6G, PBX3, PDE7A, PDIK1L, PHF6, PIK3C2A, PLAG1, PLEKHA1,
PLK3, PPP1CA, PPP1R12A, PRICKLE2, PROSER1, PTDSS1, PTPN14, PTPN2, PTRH1, RAB8A, RACK1, RBFOX2, RGSL1, RMDN3, RNF38, SACS, SALL1, SEMA7A, SETD5, SIN3B, SKIL, SLC35E1, SLC37A3, SLC71A2, SMG1,
SOX11, SPRED1, SQSTM1, SRF, SRSF10, SRSF11, SRSF6, SSB, SSR1, TAF2, TCF7L1, TGFBR1, TMEM237, TNFRSF10B, TNFRSF21, TNRC6A, TRIM71, TRPS1, UBR5, VAMP3, XBP1, XPO1, ZBTB5, ZFP91, ZNF391,
ZNF470

Targets supported by Western Blot (1):
- CDH1 (cadherin 1)

microRNA: hsa-miR-526b-3p
